# Craniosynostosis, Anal Anomalies, and Porokeratosis

Organism: Homo sapiens
Source: Rat Genome Database disease ontology annotations
Evidence codes: EXP inferred from experiment; IAGP association of genotype and phenotype

Genes annotated directly (1):
- RNU12 (RNA, U12 small nuclear): EXP from CTD; IAGP from ClinVar; IAGP from OMIM; 2 more

Identifier: DOID:9005626
Synonyms: CAP syndrome; CDAGS syndrome
Parent terms: is a craniosynostosis; is a porokeratosis; is a Digestive System Abnormalities
